Organism: Bos taurus
Source: Gene Ontology annotations
Aspect: molecular function
Evidence codes: IEA electronic annotation

Genes annotated directly (3):
- SF1 (splicing factor 1): enables, IEA
- LOC112442108 (uncharacterized LOC112442108): enables, IEA
- LOC112441915 (uncharacterized LOC112441915): enables, IEA

Complexes and other annotated entities (5):
- U2 spliceosomal RNA (ENSBTAG00000043751.2): enables, IEA
- U2 spliceosomal RNA (ENSBTAG00000043874.2): enables, IEA
- U2 spliceosomal RNA (ENSBTAG00000043875.2): enables, IEA
- U2 spliceosomal RNA (ENSBTAG00000044401.2): enables, IEA
- U2 spliceosomal RNA (ENSBTAG00000044571.3): enables, IEA

GO term: pre-mRNA branch point binding
Binding to a pre-mRNA branch point sequence, located upstream of the 3' splice site.
Identifier: GO:0045131
Parent terms: is a pre-mRNA binding
